regulation of retinal ganglion cell axon guidance
Mus musculus, Gene Ontology annotations

Any process that modulates the frequency, rate, or extent of retinal ganglion cell axon guidance, the process in which the migration of an axon growth cone of a retinal ganglion cell (RGC) is directed to its target in the brain in response to a combination of attractive and repulsive cues.

Identifier: GO:0090259
Parent terms: is a regulation of axon guidance
Regulates: regulates retinal ganglion cell axon guidance
Child terms with annotated genes: negative regulation of retinal ganglion cell axon guidance (1); positive regulation of retinal ganglion cell axon guidance (1)
Aspect: biological process
Evidence codes: IMP mutant phenotype

Genes annotated directly (1):
- Pou4f2 (POU domain, class 4, transcription factor 2): involved in, IMP PMID:11163266

Further genes annotated to more specific terms (2):
- Atoh7 (atonal bHLH transcription factor 7)
- Slit2 (slit guidance ligand 2)
